# dentin dysplasia

Organism: Homo sapiens
Source: Alliance of Genome Resources disease annotations
Evidence codes: IEA electronic annotation

A teeth hard tissue disease characterized by presence of normal enamel but atypical dentin with abnormal pulpal morphology.

Associated genes (1):
- SSUH2 (ssu-2 homolog): implicated via orthology, IEA based on Ssu2 (Mmu)

Further genes annotated to more specific terms (3):
- SMOC2 (SPARC related modular calcium binding 2)
- VPS4B (vacuolar protein sorting 4 homolog B)
- DSPP (dentin sialophosphoprotein)

Identifier: DOID:701
Synonyms: anomalous dysplasia of dentin; dentinal dysplasia; dentin dysplasias
Parent terms: is a teeth hard tissue disease; is a Tooth Abnormalities
Child terms with annotated genes: dentin dysplasia type IA (1); dentin dysplasia type IB (1); dentin dysplasia type IC (1); dentin dysplasia type II (1)
